Organism: Mus musculus
Source: Mouse Genome Informatics, Mammalian Phenotype annotations of single-gene genotypes
Further genes annotated only to more specific terms: 309

Genes whose perturbation gives this phenotype (17):
- Aim2 (absent in melanoma 2): Aim2<Gt(CSG445)Byg>/Aim2<Gt(CSG445)Byg> PMID:27496731
- Cd14 (CD14 antigen): Cd14<tm1Frm>/Cd14<tm1Frm> PMID:15895089; Cd14<hdl>/Cd14<hdl> PMID:15895089
- Cgas (cyclic GMP-AMP synthase): Cgas<tm1a(EUCOMM)Hmgu>/Cgas<tm1a(EUCOMM)Hmgu> PMID:27496731
- Clec4n (C-type lectin domain family 4, member n): Clec4n<tm1.2Mgne>/Clec4n<tm1.2Mgne> PMID:24343653
- Dhx58 (DExH-box helicase 58): Dhx58<tm1Gnb>/Dhx58<tm1Gnb> PMID:17475874
- Fibcd1 (fibrinogen C domain containing 1): Fibcd1<tm1Spte>/Fibcd1<tm1Spte> PMID:34937773
- Irf8 (interferon regulatory factor 8): Irf8<M1Btlr>/Irf8<M1Btlr> PMID:21045126
- Lgals3 (lectin, galactose binding, soluble 3): Lgals3<tm1Ftl>/Lgals3<tm1Ftl> PMID:16723706
- Parp9 (poly (ADP-ribose) polymerase family, member 9): Parp9<tm1.2Arte>/Parp9<tm1.2Arte> PMID:33976210
- Rag2 (recombination activating gene 2): Rag2<tm1Fwa>/Rag2<tm1Fwa> PMID:17082625
- Slc15a4 (solute carrier family 15, member 4): Slc15a4<m1Btlr>/Slc15a4<m1Btlr> PMID:21045126
- Tbk1 (TANK-binding kinase 1): Tbk1<M1Btlr>/Tbk1<+>
- Ticam2 (TIR domain containing adaptor molecule 2): Ticam2<tm1Btlr>/Ticam2<tm1Btlr>
- Tirap (toll-interleukin 1 receptor (TIR) domain-containing adaptor protein): Tirap<m1Btlr>/Tirap<m1Btlr>
- Trex1 (three prime repair exonuclease 1): Trex1<tm1Tld>/Trex1<tm1Tld> PMID:27496731
- Trim29 (tripartite motif-containing 29): Trim29<tm1a(EUCOMM)Wtsi>/Trim29<tm1a(EUCOMM)Wtsi> PMID:38664417
- Zc3h7ait: Zc3h7ait<em1Caox>/Zc3h7ait<em1Caox> PMID:31036902

Phenotype: abnormal interferon secretion
anomaly in the production or release of proteins secreted by vertebrate cells in response to a wide variety of inducers; they confer resistance against many different viruses, inhibit proliferation of normal and malignant cells, impede multiplication of intracellular parasites, enhance macrophage and granulocyte phagocytosis, augment natural killer cell activity, and show several other immunomodulatory functions
Identifier: MP:0008555
Synonyms: abnormal IFN secretion
Parent terms: is a abnormal cytokine secretion
Child terms with annotated genes: abnormal interferon-gamma secretion (261); abnormal interferon type I secretion (68)
